# positive regulation of DNA repair (GO:0045739)

Organism: Homo sapiens
Source: miEAA, GO Annotations indirect mature

microRNAs (767):
hsa-let-7a-2-3p hsa-let-7a-3p hsa-let-7a-5p hsa-let-7b-3p hsa-let-7b-5p hsa-let-7c-3p hsa-let-7c-5p hsa-let-7d-5p hsa-let-7f-1-3p hsa-let-7f-2-3p hsa-let-7g-3p hsa-miR-1-3p hsa-miR-1-5p hsa-miR-100-5p hsa-miR-101-3p hsa-miR-101-5p hsa-miR-103a-3p hsa-miR-106b-3p hsa-miR-107 hsa-miR-10a-5p hsa-miR-10b-5p hsa-miR-1185-1-3p hsa-miR-1185-2-3p hsa-miR-1206 hsa-miR-1208
hsa-miR-122-3p hsa-miR-122-5p hsa-miR-1228-3p hsa-miR-1229-3p hsa-miR-1233-5p hsa-miR-1237-5p hsa-miR-1238-5p hsa-miR-124-3p hsa-miR-1245b-3p hsa-miR-1247-3p hsa-miR-1255a hsa-miR-1255b-5p hsa-miR-125a-3p hsa-miR-125a-5p hsa-miR-125b-5p hsa-miR-126-3p hsa-miR-126-5p hsa-miR-1264 hsa-miR-1271-3p hsa-miR-1273h-5p hsa-miR-1275 hsa-miR-1276 hsa-miR-1277-5p hsa-miR-1279 hsa-miR-128-1-5p
hsa-miR-128-2-5p hsa-miR-128-3p hsa-miR-1281 hsa-miR-1283 hsa-miR-1285-5p hsa-miR-1287-5p hsa-miR-129-5p hsa-miR-1296-3p hsa-miR-1297 hsa-miR-1299 hsa-miR-1301-3p hsa-miR-1302 hsa-miR-1303 hsa-miR-1304-3p hsa-miR-1305 hsa-miR-1306-5p hsa-miR-130a-3p hsa-miR-130b-3p hsa-miR-132-3p hsa-miR-1322 hsa-miR-1323 hsa-miR-133a-3p hsa-miR-133a-5p hsa-miR-133b hsa-miR-135a-3p
hsa-miR-135a-5p hsa-miR-137-3p hsa-miR-138-1-3p hsa-miR-138-5p hsa-miR-139-3p hsa-miR-140-5p hsa-miR-141-5p hsa-miR-142-5p hsa-miR-143-5p hsa-miR-144-3p hsa-miR-145-5p hsa-miR-1468-3p hsa-miR-146a-5p hsa-miR-146b-5p hsa-miR-148a-3p hsa-miR-148b-3p hsa-miR-149-3p hsa-miR-149-5p hsa-miR-152-3p hsa-miR-153-5p hsa-miR-155-3p hsa-miR-155-5p hsa-miR-1587 hsa-miR-15a-5p hsa-miR-15b-5p
hsa-miR-16-1-3p hsa-miR-16-5p hsa-miR-17-5p hsa-miR-181a-5p hsa-miR-181b-5p hsa-miR-181c-5p hsa-miR-181d-5p hsa-miR-182-5p hsa-miR-1827 hsa-miR-183-5p hsa-miR-186-3p hsa-miR-186-5p hsa-miR-188-5p hsa-miR-18a-5p hsa-miR-1908-5p hsa-miR-1909-5p hsa-miR-190a-3p hsa-miR-1910-3p hsa-miR-1910-5p hsa-miR-1915-5p hsa-miR-192-5p hsa-miR-193a-3p hsa-miR-193a-5p hsa-miR-193b-3p hsa-miR-195-5p
hsa-miR-196b-3p hsa-miR-197-3p hsa-miR-1972 hsa-miR-1976 hsa-miR-199a-5p hsa-miR-199b-5p hsa-miR-19a-3p hsa-miR-19b-3p hsa-miR-200a-3p hsa-miR-200a-5p hsa-miR-200b-3p hsa-miR-200b-5p hsa-miR-200c-3p hsa-miR-202-5p hsa-miR-203a-3p hsa-miR-204-3p hsa-miR-204-5p hsa-miR-205-5p hsa-miR-206 hsa-miR-208a-5p hsa-miR-208b-5p hsa-miR-20b-3p hsa-miR-20b-5p hsa-miR-21-5p hsa-miR-210-3p
hsa-miR-211-5p hsa-miR-2114-5p hsa-miR-2115-5p hsa-miR-212-3p hsa-miR-215-5p hsa-miR-216a-5p hsa-miR-216b-5p hsa-miR-217-5p hsa-miR-218-5p hsa-miR-219a-1-3p hsa-miR-219a-2-3p hsa-miR-219a-5p hsa-miR-219b-3p hsa-miR-22-3p hsa-miR-221-3p hsa-miR-222-3p hsa-miR-222-5p hsa-miR-223-5p hsa-miR-224-3p hsa-miR-224-5p hsa-miR-2276-3p hsa-miR-2277-3p hsa-miR-2392 hsa-miR-23b-3p hsa-miR-24-3p
hsa-miR-2467-3p hsa-miR-2467-5p hsa-miR-25-3p hsa-miR-2681-5p hsa-miR-26a-5p hsa-miR-26b-5p hsa-miR-27a-3p hsa-miR-27a-5p hsa-miR-27b-3p hsa-miR-27b-5p hsa-miR-2861 hsa-miR-297 hsa-miR-29a-3p hsa-miR-29b-3p hsa-miR-29c-3p hsa-miR-301a-3p hsa-miR-301b-3p hsa-miR-302a-3p hsa-miR-302b-3p hsa-miR-302c-3p hsa-miR-302d-3p hsa-miR-302e hsa-miR-302f hsa-miR-3074-3p hsa-miR-30a-5p
hsa-miR-30b-3p hsa-miR-30b-5p hsa-miR-30c-1-3p hsa-miR-30c-2-3p hsa-miR-30c-5p hsa-miR-30e-3p hsa-miR-31-5p hsa-miR-3116 hsa-miR-3121-3p hsa-miR-3121-5p hsa-miR-3122 hsa-miR-3133 hsa-miR-3135b hsa-miR-3136-5p hsa-miR-3137 hsa-miR-3141 hsa-miR-3147 hsa-miR-3148 hsa-miR-3149 hsa-miR-3151-3p hsa-miR-3155a hsa-miR-3155b hsa-miR-3157-5p hsa-miR-3162-3p hsa-miR-3176
hsa-miR-3177-5p hsa-miR-3180 hsa-miR-3180-3p hsa-miR-3184-3p hsa-miR-3185 hsa-miR-3190-5p hsa-miR-3192-5p hsa-miR-3194-3p hsa-miR-3195 hsa-miR-3196 hsa-miR-3199 hsa-miR-320a-3p hsa-miR-323a-3p hsa-miR-323b-3p hsa-miR-324-3p hsa-miR-328-3p hsa-miR-329-3p hsa-miR-331-3p hsa-miR-335-3p hsa-miR-335-5p hsa-miR-337-3p hsa-miR-338-3p hsa-miR-338-5p hsa-miR-33a-5p hsa-miR-340-5p
hsa-miR-342-3p hsa-miR-342-5p hsa-miR-34a-3p hsa-miR-34a-5p hsa-miR-34b-3p hsa-miR-34c-5p hsa-miR-361-5p hsa-miR-3613-3p hsa-miR-3613-5p hsa-miR-3614-5p hsa-miR-3616-5p hsa-miR-362-3p hsa-miR-3620-5p hsa-miR-3622b-5p hsa-miR-3646 hsa-miR-3652 hsa-miR-365a-5p hsa-miR-365b-5p hsa-miR-3660 hsa-miR-3661 hsa-miR-3663-5p hsa-miR-3664-3p hsa-miR-3665 hsa-miR-3666 hsa-miR-3671
hsa-miR-3675-5p hsa-miR-3679-3p hsa-miR-3689a-3p hsa-miR-3689b-3p hsa-miR-3689c hsa-miR-3689d hsa-miR-369-3p hsa-miR-3692-3p hsa-miR-372-3p hsa-miR-373-3p hsa-miR-374b-3p hsa-miR-374c-3p hsa-miR-377-5p hsa-miR-378a-3p hsa-miR-378b hsa-miR-378c hsa-miR-378d hsa-miR-378e hsa-miR-378f hsa-miR-378g hsa-miR-378h hsa-miR-378i hsa-miR-3913-5p hsa-miR-3919 hsa-miR-3922-3p
hsa-miR-3925-3p hsa-miR-3925-5p hsa-miR-3926 hsa-miR-3934-5p hsa-miR-3940-5p hsa-miR-3941 hsa-miR-3944-5p hsa-miR-3976 hsa-miR-3977 hsa-miR-409-3p hsa-miR-421 hsa-miR-422a hsa-miR-423-5p hsa-miR-424-5p hsa-miR-425-5p hsa-miR-4252 hsa-miR-4258 hsa-miR-4264 hsa-miR-4267 hsa-miR-4268 hsa-miR-4269 hsa-miR-4270 hsa-miR-4275 hsa-miR-4279 hsa-miR-4282
hsa-miR-429 hsa-miR-4294 hsa-miR-4295 hsa-miR-4298 hsa-miR-431-5p hsa-miR-4310 hsa-miR-4311 hsa-miR-4314 hsa-miR-4316 hsa-miR-4318 hsa-miR-4330 hsa-miR-4421 hsa-miR-4423-5p hsa-miR-4425 hsa-miR-4430 hsa-miR-4433a-3p hsa-miR-4436a hsa-miR-4436b-5p hsa-miR-4438 hsa-miR-4439 hsa-miR-4441 hsa-miR-4446-5p hsa-miR-4450 hsa-miR-4457 hsa-miR-4465
hsa-miR-4467 hsa-miR-4470 hsa-miR-4474-5p hsa-miR-4477a hsa-miR-4481 hsa-miR-4484 hsa-miR-4485-5p hsa-miR-4488 hsa-miR-4492 hsa-miR-4493 hsa-miR-4496 hsa-miR-4498 hsa-miR-449a hsa-miR-449b-5p hsa-miR-4505 hsa-miR-4507 hsa-miR-4509 hsa-miR-450a-1-3p hsa-miR-4511 hsa-miR-4513 hsa-miR-4514 hsa-miR-4522 hsa-miR-4525 hsa-miR-4526 hsa-miR-4534
hsa-miR-454-3p hsa-miR-454-5p hsa-miR-455-3p hsa-miR-4635 hsa-miR-4638-3p hsa-miR-4639-5p hsa-miR-4642 hsa-miR-4643 hsa-miR-4646-5p hsa-miR-4650-5p hsa-miR-4651 hsa-miR-4652-3p hsa-miR-4652-5p hsa-miR-4656 hsa-miR-4658 hsa-miR-466 hsa-miR-4660 hsa-miR-4662a-5p hsa-miR-4664-5p hsa-miR-4665-5p hsa-miR-4667-3p hsa-miR-4668-3p hsa-miR-4668-5p hsa-miR-4672 hsa-miR-4675
hsa-miR-4691-3p hsa-miR-4692 hsa-miR-4694-3p hsa-miR-4695-5p hsa-miR-4697-5p hsa-miR-4698 hsa-miR-4700-3p hsa-miR-4705 hsa-miR-4706 hsa-miR-4707-3p hsa-miR-4711-3p hsa-miR-4714-3p hsa-miR-4717-3p hsa-miR-4717-5p hsa-miR-4720-5p hsa-miR-4722-3p hsa-miR-4722-5p hsa-miR-4723-5p hsa-miR-4726-3p hsa-miR-4727-3p hsa-miR-4728-3p hsa-miR-4728-5p hsa-miR-4729 hsa-miR-4733-3p hsa-miR-4735-5p
hsa-miR-4740-3p hsa-miR-4741 hsa-miR-4742-5p hsa-miR-4743-3p hsa-miR-4744 hsa-miR-4745-5p hsa-miR-4746-3p hsa-miR-4747-3p hsa-miR-4749-5p hsa-miR-4755-3p hsa-miR-4755-5p hsa-miR-4758-5p hsa-miR-4762-5p hsa-miR-4767 hsa-miR-4768-3p hsa-miR-4768-5p hsa-miR-4773 hsa-miR-4774-5p hsa-miR-4775 hsa-miR-4778-5p hsa-miR-4781-3p hsa-miR-4781-5p hsa-miR-4782-5p hsa-miR-4786-3p hsa-miR-4789-3p
hsa-miR-4789-5p hsa-miR-4794 hsa-miR-4795-3p hsa-miR-4799-3p hsa-miR-4802-3p hsa-miR-4802-5p hsa-miR-483-3p hsa-miR-484 hsa-miR-485-3p hsa-miR-487a-5p hsa-miR-487b-5p hsa-miR-490-5p hsa-miR-491-3p hsa-miR-491-5p hsa-miR-492 hsa-miR-493-5p hsa-miR-494-3p hsa-miR-497-3p hsa-miR-497-5p hsa-miR-498-5p hsa-miR-5000-3p hsa-miR-5000-5p hsa-miR-5001-3p hsa-miR-5001-5p hsa-miR-5002-5p
hsa-miR-5003-3p hsa-miR-5004-3p hsa-miR-5006-3p hsa-miR-5007-3p hsa-miR-5008-3p hsa-miR-500a-5p hsa-miR-501-5p hsa-miR-5010-5p hsa-miR-5011-5p hsa-miR-502-5p hsa-miR-504-3p hsa-miR-5047 hsa-miR-505-3p hsa-miR-505-5p hsa-miR-5093 hsa-miR-510-3p hsa-miR-511-3p hsa-miR-511-5p hsa-miR-512-3p hsa-miR-515-5p hsa-miR-516a-3p hsa-miR-516b-3p hsa-miR-516b-5p hsa-miR-5197-5p hsa-miR-519a-3p
hsa-miR-519b-3p hsa-miR-519c-3p hsa-miR-519e-5p hsa-miR-520a-3p hsa-miR-520b-3p hsa-miR-520c-3p hsa-miR-520d-3p hsa-miR-520e-3p hsa-miR-520f-5p hsa-miR-522-3p hsa-miR-539-3p hsa-miR-542-3p hsa-miR-542-5p hsa-miR-543 hsa-miR-548aa hsa-miR-548ac hsa-miR-548ae-3p hsa-miR-548ah-3p hsa-miR-548aj-3p hsa-miR-548aj-5p hsa-miR-548am-3p hsa-miR-548an hsa-miR-548ap-3p hsa-miR-548aq-3p hsa-miR-548as-3p
hsa-miR-548at-5p hsa-miR-548aw hsa-miR-548az-5p hsa-miR-548bb-3p hsa-miR-548c-3p hsa-miR-548d-3p hsa-miR-548e-5p hsa-miR-548f-5p hsa-miR-548g-5p hsa-miR-548h-3p hsa-miR-548j-3p hsa-miR-548m hsa-miR-548o-3p hsa-miR-548p hsa-miR-548s hsa-miR-548t-3p hsa-miR-548t-5p hsa-miR-548u hsa-miR-548x-3p hsa-miR-548x-5p hsa-miR-548z hsa-miR-550a-3-5p hsa-miR-550a-5p hsa-miR-550b-2-5p hsa-miR-550b-3p
hsa-miR-552-3p hsa-miR-5580-3p hsa-miR-5580-5p hsa-miR-5581-3p hsa-miR-5582-3p hsa-miR-5582-5p hsa-miR-5584-5p hsa-miR-5587-5p hsa-miR-5588-3p hsa-miR-5588-5p hsa-miR-5590-3p hsa-miR-562 hsa-miR-567 hsa-miR-568 hsa-miR-5682 hsa-miR-5689 hsa-miR-5693 hsa-miR-5696 hsa-miR-5698 hsa-miR-5699-3p hsa-miR-570-3p hsa-miR-5702 hsa-miR-5706 hsa-miR-571 hsa-miR-573
hsa-miR-574-3p hsa-miR-574-5p hsa-miR-5787 hsa-miR-582-3p hsa-miR-582-5p hsa-miR-585-5p hsa-miR-586 hsa-miR-590-3p hsa-miR-592 hsa-miR-596 hsa-miR-603 hsa-miR-605-5p hsa-miR-607 hsa-miR-608 hsa-miR-6086 hsa-miR-6090 hsa-miR-6125 hsa-miR-6131 hsa-miR-6134 hsa-miR-615-3p hsa-miR-619-5p hsa-miR-625-5p hsa-miR-627-3p hsa-miR-627-5p hsa-miR-629-3p
hsa-miR-630 hsa-miR-631 hsa-miR-636 hsa-miR-642a-3p hsa-miR-642b-3p hsa-miR-6499-3p hsa-miR-6500-3p hsa-miR-6501-5p hsa-miR-6504-3p hsa-miR-6506-5p hsa-miR-6507-5p hsa-miR-6509-3p hsa-miR-651-3p hsa-miR-6510-3p hsa-miR-6510-5p hsa-miR-6511a-5p hsa-miR-6512-5p hsa-miR-6513-5p hsa-miR-6516-5p hsa-miR-652-3p hsa-miR-652-5p hsa-miR-657 hsa-miR-661 hsa-miR-663a hsa-miR-664a-5p
hsa-miR-665 hsa-miR-670-3p hsa-miR-6715b-5p hsa-miR-6722-5p hsa-miR-6727-3p hsa-miR-6729-3p hsa-miR-6731-5p hsa-miR-6736-3p hsa-miR-6737-3p hsa-miR-6737-5p hsa-miR-6739-5p hsa-miR-6744-5p hsa-miR-6746-5p hsa-miR-6747-3p hsa-miR-6747-5p hsa-miR-6748-3p hsa-miR-6750-5p hsa-miR-6753-5p hsa-miR-6754-5p hsa-miR-6757-5p hsa-miR-6758-5p hsa-miR-6760-3p hsa-miR-6768-3p hsa-miR-6768-5p hsa-miR-6777-5p
hsa-miR-6778-3p hsa-miR-6778-5p hsa-miR-6779-5p hsa-miR-6780a-5p hsa-miR-6785-5p hsa-miR-6787-3p hsa-miR-6787-5p hsa-miR-6788-5p hsa-miR-6789-3p hsa-miR-6790-5p hsa-miR-6791-3p hsa-miR-6793-3p hsa-miR-6796-3p hsa-miR-6799-5p hsa-miR-6807-5p hsa-miR-6808-5p hsa-miR-6812-5p hsa-miR-6816-5p hsa-miR-6817-3p hsa-miR-6819-3p hsa-miR-6819-5p hsa-miR-6822-5p hsa-miR-6825-5p hsa-miR-6826-5p hsa-miR-6829-3p
hsa-miR-6829-5p hsa-miR-6830-3p hsa-miR-6832-3p hsa-miR-6833-3p hsa-miR-6836-3p hsa-miR-6838-5p hsa-miR-6839-3p hsa-miR-6840-5p hsa-miR-6841-3p hsa-miR-6843-3p hsa-miR-6844 hsa-miR-6848-3p hsa-miR-6849-3p hsa-miR-6851-5p hsa-miR-6855-3p hsa-miR-6856-5p hsa-miR-6857-3p hsa-miR-6857-5p hsa-miR-6865-3p hsa-miR-6866-3p hsa-miR-6866-5p hsa-miR-6867-5p hsa-miR-6870-3p hsa-miR-6870-5p hsa-miR-6872-3p
hsa-miR-6873-3p hsa-miR-6877-3p hsa-miR-6878-5p hsa-miR-6880-5p hsa-miR-6883-3p hsa-miR-6883-5p hsa-miR-6886-5p hsa-miR-6889-3p hsa-miR-6889-5p hsa-miR-6890-3p hsa-miR-6890-5p hsa-miR-6893-5p hsa-miR-7-1-3p hsa-miR-7-5p hsa-miR-708-5p hsa-miR-7106-5p hsa-miR-7110-3p hsa-miR-7111-5p hsa-miR-7113-5p hsa-miR-7114-5p hsa-miR-7151-3p hsa-miR-7152-5p hsa-miR-7153-3p hsa-miR-7157-3p hsa-miR-7157-5p
hsa-miR-7161-5p hsa-miR-7162-5p hsa-miR-744-3p hsa-miR-744-5p hsa-miR-7515 hsa-miR-762 hsa-miR-766-3p hsa-miR-769-3p hsa-miR-7705 hsa-miR-7847-3p hsa-miR-7855-5p hsa-miR-7977 hsa-miR-8052 hsa-miR-8063 hsa-miR-8066 hsa-miR-8075 hsa-miR-8081 hsa-miR-8082 hsa-miR-8084 hsa-miR-8085 hsa-miR-8087 hsa-miR-8485 hsa-miR-875-5p hsa-miR-877-3p hsa-miR-877-5p
hsa-miR-887-5p hsa-miR-888-3p hsa-miR-892b hsa-miR-9-3p hsa-miR-9-5p hsa-miR-924 hsa-miR-92a-3p hsa-miR-92b-3p hsa-miR-93-3p hsa-miR-93-5p hsa-miR-937-5p hsa-miR-940 hsa-miR-942-5p hsa-miR-9500 hsa-miR-96-5p hsa-miR-98-3p hsa-miR-99b-3p
